# GMP reductase activity

Organism: Bos taurus
Source: Gene Ontology annotations
Aspect: molecular function
Evidence codes: IEA electronic annotation; ISS sequence or structural similarity

Catalysis of the reaction: IMP + NADP+ + NH4 = GMP + 2 H+ + NADPH.

Genes annotated directly (2):
- GMPR2 (guanosine monophosphate reductase 2): enables, IEA; ISS
- GMPR (guanosine monophosphate reductase): enables, IEA

Identifier: GO:0003920
Parent terms: is a oxidoreductase activity, acting on other nitrogenous compounds as donors, with NAD or NADP as acceptor
